microRNA set: MAP3K6
Species: Homo sapiens
Database: miEAA, miRTarBase mature

microRNAs (1):
hsa-miR-92a-3p
